Organism: Homo sapiens
Source: Enrichr library Enrichr Users Contributed Lists 2020
Set type: gene lists contributed by users
Resource: https://maayanlab.cloud/Enrichr

Genes (303):
MAGI3, RBPMS, TMTC2, SLCO5A1, ABCC3, KRT6C, PPP1R14D, CD99L2, ARHGEF18, TSPAN9, ST6GAL1, TDRP, COL13A1, EPB41L3, KRT6B, ATRAID, ITGA1, ATXN7L1, EARS2, HDDC2, KRT5, SPRY3, OSGIN2, EPB41L5, GCNT2,
RELT, USP29, MAMLD1, WBP1, ECHS1, NBEAL2, HTR1D, CIB1, TMEM147, LIMS1, OTUD7A, JRKL, MYO18A, BTBD10, ENHO, ABCC5, IRAK2, GRB7, PAX3, NAGK, IGSF11, CRIP2, MALT1, NACC2, PFKFB2,
CYLD, CD151, SLC12A6, SPRY1, NTM, RANBP6, AMBRA1, DSTN, SALL1, ZDHHC13, ARHGEF26, R3HDML, PEX3, NPHP1, LRP5, MKRN1, RFK, CTNNB1, NUDT11, CKLF, CYP4B1, CDC42EP3, FCHO2, HABP4, CCDC125,
NDN, TRIM29, DCLK3, MICAL3, PSCA, PIK3C2A, RASSF7, SEMA4A, PKHD1, CDH10, CLDN2, GCC2, ACER3, FBXW9, TBC1D9, NHSL1, ZMYND15, HOXA4, ADGRG6, LMTK2, OSTM1, BASP1, ACER2, LMO2, KRT6A,
MKRN3, ME1, EYA4, NIPSNAP1, COMMD3, ACTN1, TRIM16L, KATNBL1, PTPRK, TM2D3, GOLT1A, MAGI1, TRMT44, LRRK1, PLEKHG3, DSCAM, FAM81A, HOXA2, COQ10B, GPM6A, RGS10, OSBPL3, VWA2, HHEX, HCN4,
CARD10, IQSEC1, PRR5, MKRN4P, STK4, NUDT10, UBL3, BTG2, DEPDC7, ANXA3, AOC1, SMIM15, SDC1, BCL2L1, ITPKB, DAB2IP, BLOC1S3, EXOC6, CCDC120, CTAGE8, NFKBIZ, ETHE1, SH3BP4, TEC, OVOL2,
RASEF, MIA2, LRRC1, PLEKHG2, TMEM51, ANKRD42, LLGL2, DCBLD1, TMEM176A, RBM47, GPCPD1, GIMAP4, SGMS1, MTMR11, CTAGE15, TMEM176B, VAV2, TCAF1, SH3YL1, SLC4A9, DHH, PRKAA2, SHROOM4, TSPAN15, HNF4G,
AK3, GEMIN8, FBXO17, COTL1, GRHL3, CCDC112, EBF3, ALDOB, CCDC61, CAV2, DHX32, STIM1, PKP3, SLC22A14, CMTM4, IRX5, URI1, VAMP7, CTAGE1, DUSP18, EPB41L2, CNNM4, GALNT10, APBB1, PPP1R13L,
CTAGE9, LASP1, TRABD2B, GDF10, TPRN, LPCAT4, DTX4, IL24, PABPC1L, EFNB1, PEX26, LGR4, SBK1, CABLES2, SLC44A1, PKP2, SMIM20, JAG1, PKLR, GCA, TRIM16, OFD1, ULK1, TIGIT, GLUL,
AKTIP, SLC46A1, LIMK2, CDC42EP1, HOXA5, CYB5A, ARMC10, TESK1, MAFB, KLF13, SOX17, FMN1, VAMP8, GPATCH1, CYP26B1, DNAJC5, CTAGE4, CACFD1, MTCH1, MAP3K5, ABCA3, NINL, CTAGE6, PHLDA3, CDH1,
ACBD5, PTBP3, ABHD12, ARHGAP40, PLXNB1, PLPP6, CD2AP, SLCO2A1, MOSPD2, PCTP, DCUN1D4, JUNB, CDK19, LRRC57, TMEM171, STC2, NT5C2, CDC42BPG, FCHSD2, CD14, TNFRSF21, USP27X, PLEKHA6, RRM2B, WNT7A,
FAM107A, DNMT3B, TSPAN8, ERBB2, TMPRSS11E, AGBL3, CTNND2, ANO1, CHMP4C, IL22RA1, NCOA3, SH3D19, TM4SF4, TCP11L1, STRBP, USP53, HERC3, FAM149A, FBXO3, HERC4, SLC35C1, TNFAIP3, MGAT3, SLC10A2, HOXA3,
SDR9C7, OCLN, FAM110A

Gene list: Lung < liver Emily
